# ion channel complex

Organism: Mus musculus
Source: miEAA, miRPathDB GO Cellular component mature

microRNAs (6):
mmu-miR-1954 mmu-miR-323-3p mmu-miR-33-5p mmu-miR-488-3p mmu-miR-669b-5p mmu-miR-669g
